GO0006506 gpi anchor biosynthetic process
Mus musculus, miEAA, miRWalk GO mature

microRNAs (8):
- mmu-let-7b-5p
- mmu-miR-149-5p
- mmu-miR-19b-3p
- mmu-miR-24-3p
- mmu-miR-26a-5p
- mmu-miR-301b-3p
- mmu-miR-30e-5p
- mmu-miR-541-5p
